Organism: Homo sapiens
Source: Harmonizome dataset PFOCR Pathway Figure Associations 2023
Set type: pathway

Genes (13):
KIF2C, UBR7, MT1F, BUB3, MT1X, OIP5, TMEM14A, PIR, CDCA3, MT1E, LIMCH1, MT1H, ANKRD36B

Set: PMC2749862__F6
Most prominently affected gene network in response to FA in TM 93 cells (Pathway Figure Optical Character Recognition, )
Study: PMC2749862
Link: https://pfocr.wikipathways.org/figures/PMC2749862__F6.html
